Organism: Mus musculus
Source: Gene Ontology annotations
Aspect: biological process
Evidence codes: IDA direct assay; IEA electronic annotation; IMP mutant phenotype; ISO sequence orthology; ISS sequence or structural similarity

Genes annotated directly (10):
- Actr3 (ARP3 actin-related protein 3): involved in, ISO; IEA
- Akt1 (Akt serine/threonine kinase 1): acts upstream of or within, IMP PMID:23871832
- Bag4 (BCL2-associated athanogene 4): involved in, IMP PMID:21712384
- Ddr2 (discoidin domain receptor family, member 2): involved in, IMP PMID:11723120
- Dmtn (dematin actin binding protein): involved in, IDA PMID:18505823
- Itgb1 (integrin beta 1 (fibronectin receptor beta)): involved in, IEA; ISO
- Itgb3 (integrin beta 3): acts upstream of or within, IMP PMID:22984613 | involved in, ISO; IEA
- Prkce (protein kinase C, epsilon): involved in, IMP PMID:16270034
- Tgfb1 (transforming growth factor, beta 1): acts upstream of or within, IMP PMID:23871832 | involved in, ISS; IEA; ISO
- Uts2 (urotensin 2): involved in, ISO; IEA

Genes annotated directly: involved in, ISO (8):
- Pak1 (p21 (RAC1) activated kinase 1)
- Thbs1 (thrombospondin 1)
- Slc8a1 (solute carrier family 8 (sodium/calcium exchanger), member 1)
- Tsc2 (TSC complex subunit 2)
- Ager (advanced glycosylation end product-specific receptor)
- Ptk2 (PTK2 protein tyrosine kinase 2)
- Fgfr1 (fibroblast growth factor receptor 1)
- Pak3 (p21 (RAC1) activated kinase 3)

Further genes annotated to more specific terms (3):
Acta2, Akap12, Mrtfa

GO term: positive regulation of fibroblast migration
Any process that increases the rate, frequency or extent of fibroblast cell migration. Fibroblast cell migration is accomplished by extension and retraction of a pseudopodium.
Identifier: GO:0010763
Synonyms: positive regulation of fibroblast cell migration
Parent terms: is a regulation of fibroblast migration; is a positive regulation of cell migration
Regulates: positively regulates fibroblast migration
Child terms with annotated genes: positive regulation of hepatic stellate cell migration (3)
